Organism: Homo sapiens
Source: Harmonizome dataset HMDB Metabolites of Enzymes
Set type: metabolite
Association: protein-metabolite associations by manual literature curation
Measurement: association by literature curation

Genes (34):
APOA1, APOA4, APOA5, APOB, APOC3, APOE, CD36, CEL, CES1, CETP, CPT1A, CPT1B, CPT2, DGAT1, DGAT2, LIPA, LIPC, LIPE, LIPF, LIPG, LPL, MGLL, MOGAT1, MOGAT2, MOGAT3,
MTTP, P4HB, PLB1, PNLIP, PNLIPRP1, PNLIPRP2, PNPLA3, PNPLA4, SLC27A1

Set: TG(24:1(15Z)/20:5(5Z,8Z,11Z,14Z,17Z)/18:3(9Z,12Z,15Z))
Link: http://www.hmdb.ca/metabolites/HMDB52342
